Organism: Arabidopsis thaliana
Source: Gene Ontology annotations
Aspect: molecular function
Evidence codes: IEA electronic annotation; ISS sequence or structural similarity

Genes annotated directly (1):
- AT3G45770 (Polyketide synthase, enoylreductase family protein): enables, IEA; ISS

GO term: enoyl-[acyl-carrier-protein] reductase (NADPH) activity
Catalysis of the reaction: a 2,3-saturated acyl-[ACP] + NADP+ = a (2E)-enoyl-[ACP] + H+ + NADPH.
Identifier: GO:0141148
Parent terms: is a enoyl-[acyl-carrier-protein] reductase [NAD(P)H] activity
